Organism: Bos taurus
Source: Gene Ontology annotations
Aspect: molecular function
Evidence codes: IBA biological aspect of ancestor; IEA electronic annotation; ISS sequence or structural similarity

Genes annotated directly (2):
- FAS (Fas cell surface death receptor): enables, IBA
- TNFRSF1A (TNF receptor superfamily member 1A): enables, IEA; ISS; IBA

Genes annotated directly: enables, IEA (5):
TNFRSF4, EDA2R, TNFRSF18, TNFRSF11A, TNFRSF1B

GO term: tumor necrosis factor receptor activity
Combining with tumor necrosis factor, a proinflammatory cytokine produced by monocytes and macrophages, to initiate a change in cell function.
Identifier: GO:0005031
Synonyms: TNF receptor activity; tumor necrosis factor-activated receptor activity
Parent terms: is a death receptor activity
